Organism: Homo sapiens
Source: Harmonizome dataset WikiPathways Pathways 2024
Set type: pathway
Association: protein-pathway associations from curated pathways
Measurement: association by literature curation

Genes (8):
- ICAM1 (intercellular adhesion molecule 1)
- NOX1 (NADPH oxidase 1)
- NFKB1 (nuclear factor kappa B subunit 1)
- ACE2 (angiotensin converting enzyme 2)
- TNFRSF1A (TNF receptor superfamily member 1A)
- IFNA1 (interferon alpha 1)
- TNF (tumor necrosis factor)
- IFNAR1 (interferon alpha and beta receptor subunit 1)

Set: ROS in COVID 19 endothelial dysfunction
Link: https://www.wikipathways.org/pathways/WP5258.html
